Organism: Homo sapiens
Source: Gene Ontology annotations
Aspect: biological process
Evidence codes: HMP high-throughput mutant phenotype; IBA biological aspect of ancestor; IEA electronic annotation; IMP mutant phenotype; TAS traceable author statement

Genes annotated directly (36):
- ABLIM3 (actin binding LIM protein family member 3): involved in, HMP (has input PRKN) PMID:24270810
- ADCY10 (adenylate cyclase 10): involved in, IEA
- ARIH2 (ariadne RBR E3 ubiquitin protein ligase 2): involved in, HMP (has input PRKN) PMID:24270810
- ATG13 (autophagy related 13): involved in, HMP (has input PRKN) PMID:24270810
- BAP1 (BRCA1 associated deubiquitinase 1): involved in, HMP (has input PRKN) PMID:24270810
- CSNK2A2 (casein kinase 2 alpha 2): involved in, HMP (has input PRKN) PMID:24912190
- FBXW7 (F-box and WD repeat domain containing 7): involved in, IMP (has input PRKN) PMID:24912190
- FZD5 (frizzled class receptor 5): involved in, HMP (has input PRKN) PMID:24912190
- GSK3A (glycogen synthase kinase 3 alpha): involved in, IMP (has input PRKN) PMID:24912190
- GZMB (granzyme B): involved in, TAS
- HPS4 (HPS4 biogenesis of lysosomal organelles complex 3 subunit 2): involved in, HMP (has input PRKN) PMID:24270810
- HSPA1L (heat shock protein family A (Hsp70) member 1 like): involved in, IMP (has input PRKN) PMID:24270810
- HTRA2 (HtrA serine peptidase 2): involved in, HMP (has input PRKN) PMID:24270810
- HUWE1 (HECT, UBA and WWE domain containing E3 ubiquitin protein ligase 1): involved in, HMP (has input PRKN) PMID:24270810
- LEPROT (leptin receptor overlapping transcript): involved in, HMP (has input PRKN) PMID:24270810
- MAPK8 (mitogen-activated protein kinase 8): involved in, TAS
- MICALL2 (MICAL like 2): involved in, HMP (has input PRKN) PMID:24270810
- NMT1 (N-myristoyltransferase 1): involved in, TAS
- NPEPPS (aminopeptidase puromycin sensitive): involved in, HMP (has input PRKN) PMID:24270810
- PINK1 (PTEN induced kinase 1): involved in, HMP (has input PRKN) PMID:24270810
- PRKAA1 (protein kinase AMP-activated catalytic subunit alpha 1): involved in, IEA
- RAC2 (Rac family small GTPase 2): involved in, HMP (has input PRKN) PMID:24270810
- RHOU (ras homolog family member U): involved in, HMP (has input PRKN) PMID:24270810
- RNF31 (ring finger protein 31): involved in, HMP (has input PRKN) PMID:24270810
- SAE1 (SUMO1 activating enzyme subunit 1): involved in, HMP (has input PRKN) PMID:24270810
- SH3GLB1 (SH3 domain containing GRB2 like, endophilin B1): involved in, HMP (has input PRKN) PMID:24270810
- SREBF2 (sterol regulatory element binding transcription factor 2): involved in, HMP (has input PRKN) PMID:24912190
- TOMM7 (translocase of outer mitochondrial membrane 7): involved in, IMP (has input PRKN; occurs in neuron; has input PINK1; happens during autophagy of mitochondrion) PMID:24270810; IBA
- TOMM70 (translocase of outer mitochondrial membrane 70): involved in, IEA
- UBE2D3 (ubiquitin conjugating enzyme E2 D3): involved in, HMP (has input PRKN) PMID:24270810
- UBE2J2 (ubiquitin conjugating enzyme E2 J2): involved in, HMP (has input PRKN) PMID:24270810
- UBE2L3 (ubiquitin conjugating enzyme E2 L3): involved in, HMP (has input PRKN) PMID:24270810
- UBL4B (ubiquitin like 4B): involved in, HMP (has input PRKN) PMID:24270810
- UBL5 (ubiquitin like 5): involved in, HMP (has input PRKN) PMID:24270810
- USP36 (ubiquitin specific peptidase 36): involved in, HMP (has input PRKN) PMID:24912190
- VPS11 (VPS11 core subunit of CORVET and HOPS complexes): involved in, HMP (has input PRKN) PMID:24270810

GO term: positive regulation of protein localization to mitochondrion
Any process that activates or increases the frequency, rate or extent of protein localization to mitochondrion.
Identifier: GO:1903749
Parent terms: is a regulation of protein localization to mitochondrion; is a positive regulation of protein localization
Regulates: positively regulates protein localization to mitochondrion
